# WAY-304411

Organism: Homo sapiens
Source: Probes & Drugs

Targets (7):
- ALDH1A1 (aldehyde dehydrogenase 1 family member A1): biochemical pActivity 4.4
- CYP1A2 (cytochrome P450 family 1 subfamily A member 2): biochemical pActivity 7.3
- CYP2C19 (cytochrome P450 family 2 subfamily C member 19): biochemical pActivity 5.05
- CYP2C9 (cytochrome P450 family 2 subfamily C member 9): biochemical pActivity 8.25
- CYP3A4 (cytochrome P450 family 3 subfamily A member 4): biochemical pActivity 4.6
- FTL (ferritin light chain): biochemical pActivity 4.45
- HSD17B10 (hydroxysteroid 17-beta dehydrogenase 10): biochemical pActivity 4.7
